Organism: Mus musculus
Source: MSigDB 2026.2.Mm, GO biological process

Members (143):
- Fbxl20 (F-box and leucine-rich repeat protein 20)
- Vdac3 (voltage-dependent anion channel 3)
- Large1 (LARGE xylosyl- and glucuronyltransferase 1)
- Cntnap2 (contactin associated protein-like 2)
- Akt1 (Akt serine/threonine kinase 1)
- Hdac5 (histone deacetylase 5)
- Umod (uromodulin)
- Oxt (oxytocin)
- Kcne2 (potassium voltage-gated channel, Isk-related subfamily, gene 2)
- Slco1b2 (solute carrier organic anion transporter family, member 1b2)
- Tacr1 (tachykinin receptor 1)
- Cckbr (cholecystokinin B receptor)
- Neurod2 (neurogenic differentiation 2)
- Pde8b (phosphodiesterase 8B)
- Ccl2 (C-C motif chemokine ligand 2)
- Nr4a2 (nuclear receptor subfamily 4, group A, member 2)
- Cck (cholecystokinin)
- Adcyap1 (adenylate cyclase activating polypeptide 1)
- Drd4 (dopamine receptor D4)
- Mef2c (myocyte enhancer factor 2C)
- Grp (gastrin releasing peptide)
- Lrp11 (low density lipoprotein receptor-related protein 11)
- Npas2 (neuronal PAS domain protein 2)
- P2rx2 (purinergic receptor P2X, ligand-gated ion channel, 2)
- Ednrb (endothelin receptor type B)
- Mecp2 (methyl CpG binding protein 2)
- Atat1 (alpha tubulin acetyltransferase 1)
- Pirt (phosphoinositide-interacting regulator of transient receptor potential channels)
- Reln (reelin)
- Ido1 (indoleamine 2,3-dioxygenase 1)
- Runx1 (runt related transcription factor 1)
- Crhr2 (corticotropin releasing hormone receptor 2)
- Adrb1 (adrenergic receptor, beta 1)
- Rag1 (recombination activating 1)
- Avp (arginine vasopressin)
- Gch1 (GTP cyclohydrolase 1)
- Hsp90aa1 (heat shock protein 90, alpha (cytosolic), class A member 1)
- Capn2 (calpain 2)
- Taar4 (trace amine-associated receptor 4)
- Atp1a3 (ATPase, Na+/K+ transporting, alpha 3 polypeptide)
- Bdnf (brain derived neurotrophic factor)
- Brinp1 (bone morphogenic protein/retinoic acid inducible neural specific 1)
- Grpr (gastrin releasing peptide receptor)
- Hcn1 (hyperpolarization activated cyclic nucleotide gated potassium channel 1)
- Grik2 (glutamate receptor, ionotropic, kainate 2 (beta 2))
- Bcl2 (B cell leukemia/lymphoma 2)
- Asic4 (acid-sensing ion channel family member 4)
- D130043K22Rik (RIKEN cDNA D130043K22 gene)
- Ret (ret proto-oncogene)
- Zfp212 (Zinc finger protein 212)
- Col6a1 (collagen, type VI, alpha 1)
- Ppp3ca (protein phosphatase 3, catalytic subunit, alpha isoform)
- Nmur2 (neuromedin U receptor 2)
- Prkar1b (protein kinase, cAMP dependent regulatory, type I beta)
- Penk (preproenkephalin)
- Scn9a (sodium channel, voltage-gated, type IX, alpha)
- Mtor (mechanistic target of rapamycin kinase)
- Shank3 (SH3 and multiple ankyrin repeat domains 3)
- Apoe (apolipoprotein E)
- Aqp9 (aquaporin 9)
- Prkcg (protein kinase C, gamma)
- Tspo (translocator protein)
- Drd2 (dopamine receptor D2)
- Comt (catechol-O-methyltransferase)
- Kctd16 (potassium channel tetramerisation domain containing 16)
- Nos1 (nitric oxide synthase 1, neuronal)
- Tac1 (tachykinin 1)
- P2rx4 (purinergic receptor P2X, ligand-gated ion channel 4)
- Tmem74 (transmembrane protein 74)
- Gpr39 (G protein-coupled receptor 39)
- Scn11a (sodium channel, voltage-gated, type XI, alpha)
- Slc45a4 (solute carrier family 45, member 4)
- Dbi (diazepam binding inhibitor)
- Ncam1 (neural cell adhesion molecule 1)
- Deaf1 (DEAF1, transcription factor)
- Thbs4 (thrombospondin 4)
- Mdk (midkine)
- Grin2b (glutamate receptor, ionotropic, NMDA2B (epsilon 2))
- Cacna1b (calcium channel, voltage-dependent, N type, alpha 1B subunit)
- Calca (calcitonin/calcitonin-related polypeptide, alpha)
- Thbs1 (thrombospondin 1)
- Mrgprb2 (MAS-related GPR, member B2)
- Dpp4 (dipeptidylpeptidase 4)
- Als2 (alsin Rho guanine nucleotide exchange factor)
- Nr3c1 (nuclear receptor subfamily 3, group C, member 1)
- Osm (oncostatin M)
- Usp46 (ubiquitin specific peptidase 46)
- Git2 (GIT ArfGAP 2)
- Morc1 (microrchidia 1)
- Lypd1 (Ly6/Plaur domain containing 1)
- Vdac1 (voltage-dependent anion channel 1)
- Ucn3 (urocortin 3)
- Pten (phosphatase and tensin homolog)
- Gja1 (gap junction protein, alpha 1)
- P2rx3 (purinergic receptor P2X, ligand-gated ion channel, 3)
- Lpar5 (lysophosphatidic acid receptor 5)
- Trpv1 (transient receptor potential cation channel, subfamily V, member 1)
- Ntrk1 (neurotrophic tyrosine kinase, receptor, type 1)
- Ext1 (exostosin glycosyltransferase 1)
- Grm7 (glutamate receptor, metabotropic 7)
- Nr2e1 (nuclear receptor subfamily 2, group E, member 1)
- Iglon5 (IgLON family member 5)
- Ephb2 (Eph receptor B2)
- Kcnip3 (Kv channel interacting protein 3, calsenilin)
- Ucn2 (urocortin 2)
- Htr1a (5-hydroxytryptamine (serotonin) receptor 1A)
- Selenon (selenoprotein N)
- Eif4e (eukaryotic translation initiation factor 4E)
- Rps6kb1 (ribosomal protein S6 kinase B1)
- Htr2c (5-hydroxytryptamine (serotonin) receptor 2C)
- Esr2 (estrogen receptor 2 (beta))
- Drd1 (dopamine receptor D1)
- Slc6a2 (solute carrier family 6 (neurotransmitter transporter, noradrenalin), member 2)
- Ntsr1 (neurotensin receptor 1)
- Pnoc (prepronociceptin)
- Dbh (dopamine beta hydroxylase)
- Trpa1 (transient receptor potential cation channel, subfamily A, member 1)
- Scn3a (sodium channel, voltage-gated, type III, alpha)
- Grik1 (glutamate receptor, ionotropic, kainate 1)
- Ankfn1 (ankyrin-repeat and fibronectin type III domain containing 1)
- Ucn (urocortin)
- Crhr1 (corticotropin releasing hormone receptor 1)
- Cacna1e (calcium channel, voltage-dependent, R type, alpha 1E subunit)
- Crh (corticotropin releasing hormone)
- Adra2a (adrenergic receptor, alpha 2a)
- Glp1r (glucagon-like peptide 1 receptor)
- Vwa1 (von Willebrand factor A domain containing 1)
- Hmgcs2 (3-hydroxy-3-methylglutaryl-Coenzyme A synthase 2)
- Gabra5 (gamma-aminobutyric acid type A receptor subunit alpha 5)
- Slitrk4 (SLIT and NTRK-like family, member 4)
- Slc1a1 (solute carrier family 1 (neuronal/epithelial high affinity glutamate transporter, system Xag), member 1)
- Tmem45b (transmembrane protein 45b)
- Htr7 (5-hydroxytryptamine (serotonin) receptor 7)
- Gng7 (guanine nucleotide binding protein (G protein), gamma 7)
- Mapk8ip2 (mitogen-activated protein kinase 8 interacting protein 2)
- Spire1 (spire type actin nucleation factor 1)
- Cacna1a (calcium channel, voltage-dependent, P/Q type, alpha 1A subunit)
- Sod2 (superoxide dismutase 2, mitochondrial)
- Eif4g1 (eukaryotic translation initiation factor 4, gamma 1)
- Atp1a2 (ATPase, Na+/K+ transporting, alpha 2 polypeptide)
- Asic1 (acid-sensing ion channel 1)
- Scn10a (sodium channel, voltage-gated, type X, alpha)
- Adam11 (a disintegrin and metallopeptidase domain 11)

Gene set: GOBP_MULTICELLULAR_ORGANISMAL_RESPONSE_TO_STRESS
multicellular organismal response to stress
Exact source: GO:0033555
